# TCF19 human tf ARCHS4 coexpression

Organism: Homo sapiens
Source: Enrichr library ARCHS4 TFs Coexp
Set type: genes whose expression correlates most with the named gene across public RNA-seq samples
Resource: http://amp.pharm.mssm.edu/archs4

Genes (299):
ADCY3, ADRM1, AHCY, AK2, ALYREF, ANKRD52, ANLN, APH1A, APOBEC3B, ARHGAP11A, ARHGDIA, ATAD2, ATAD3A, ATXN2L, BLTP2, BOP1, C1QBP, CAD, CALR, CARM1, CCNA2, CCNF, CCT3, CCT4, CCT5,
CCT7, CDC20, CDC25A, CDC37, CDC45, CDC6, CDCA4, CDCA5, CDK2, CDKN2C, CDT1, CENPO, CENPU, CEP55, CHAF1A, CHERP, CHTF18, CLPTM1L, CLUH, CPSF7, CSE1L, CTNNAL1, DAZAP1, DDX11, DDX39A,
DDX54, DEK, DHFR, DHFRP1, DHX37, DHX9, DIAPH1, DNAJC9, DTL, DYNC2I2, E2F1, E2F8, EEF2, EFTUD2, EIF3B, EIF3C, EIF4G1, EIF4H, EIF5A, ENO1, ESPL1, ETF1, EXO1, FANCA, FANCG,
FANCI, FARSA, FEN1, FLII, FOSL1, FOXM1, FUS, GANAB, GAPDH, GART, GATAD2A, GCN1, GEMIN4, H2AX, HASPIN, HCFC1, HDAC1, HDGF, HJURP, HMGA1, HNRNPAB, HNRNPF, HNRNPL, HNRNPUL1, ICMT,
IFRD2, ILF3, IMPDH2, INCENP, IPO4, IQGAP3, IRAK1, ITPR3, KHSRP, KIF11, KIF20A, KIF22, KIF23, KIF2C, KIF4A, KPNB1, LIG1, LMNB1, LMNB2, LRRC59, LSM4, MAZ, MCM10, MCM2, MCM3,
MCM4, MCM5, MCM6, MCM7, MCMBP, MDC1, MELK, MKI67, MRPL12, MRPL37, MTA2, MTHFD1, MYBBP1A, MYBL2, MYO19, NACC1, NCAPD2, NCAPD3, NCAPG, NCAPG2, NCAPH, NELFB, NEMP1, NME2, NOC2L,
NOLC1, NONO, NOP14, NPM3, NSD2, NSUN2, NUP153, NUP188, NUP205, NUP210, NUP62, ORC1, PA2G4, PAQR4, PARP1, PCNA, PDAP1, PES1, PFKP, PGAM1, PHB2, PHF19, PKM, PKMYT1, PKN3,
PLK4, POC1A, POFUT1, POLA1, POLA2, POLD1, POLD2, POLE, POM121, PPIA, PPM1G, PPP1R14B, PPP5C, PPP6R1, PRELID1, PRKDC, PRMT1, PRPF19, PRPF8, PRPS1, PRRC2A, PSMC3, PSMD2, PSMD3, PSME3,
PTBP1, RAB1B, RAB35, RACGAP1, RAD51, RAD54L, RALY, RANBP1, RANGAP1, RAVER1, RCC1, RCC2, RECQL4, RFC2, RFC5, RFWD3, RNASEH2A, RNF40, RP11-424C20.2, RPA1, RPL8, RRM1, RRM2, RRP1B, SAE1,
SAPCD2, SENP3, SERBP1, SF3B2, SF3B3, SF3B4, SHCBP1, SHMT2, SLBP, SLC1A5, SLC25A10, SLC29A1, SLC4A2, SLC7A1, SMC1A, SMC4, SMG5, SMPD4, SND1, SNRNP200, SNRPA, SNRPB, SPAG5, SRM, SRRT,
SRSF1, SRSF2, SSRP1, STIP1, SUPT16H, SZRD1, TACC3, TCF3, TCOF1, TFDP1, THOP1, TICRR, TIMELESS, TK1, TMEM106C, TMEM109, TMPO, TOMM40, TONSL, TOPBP1, TPX2, TRAF7, TRAP1, TRIM28, TRIP13,
TTLL12, TUBA1B, TUBB, TUBB4B, TUBG1, TUFM, TYMS, U2AF2, UBE2S, UBR7, UBTF, UNG, USP5, VARS1, WDR1, WDR5, WDR76, XPO5, XRCC6, YBX1, YKT6, ZNF367, ZNF598, ZWINT
